Organism: Homo sapiens
Source: Enrichr library Rummagene transcription factors
Set type: gene sets mined from supplementary tables of open-access papers
Resource: https://rummagene.com/

Genes (450):
GPC1 PIWIL1 OLFML2A KCNE3 CD38 TMEM100 IGSF3 MVD CAPN6 PTPN9 RFLNB CRX OLFML3 PYGO1 TRAC HSD17B10 SACK1G CGN PLCD3 SNTA1 SLC35F6 HHIPL2 TSPAN6 CD180 ADAMTSL5
PLCXD1 IFI27L1 IMPA1 NBL1 FHL5 FOXG1 ASB14 SLC12A9 CRYZL1 TMEM167A GPR35 TLCD3A SPTB TRIM35 SYVN1 SYDE2 CSF3R CDH3 AADAC GAD2 TOGARAM2 DRD3 FNDC1 ZBTB39 SERPINI1
CWH43 KCNQ5 GDAP1 GPR141 PDZRN3 DIO1 MICA HSD11B2 FAM184A HPGDS GDF9 XRCC4 CFAP74 OSGEPL1 PPDPF ARHGAP20 CDKN2A ARHGEF17 SMO WIF1 INSC JAM2 ARL6 WNK2 EEPD1
RAI2 CPS1 LRRC40 BHLHE40 NFIX KLHL32 FGR S1PR3 RAP1GAP SLC5A3 DMTN CCT3 HSD17B2 OTUB1 GCG ORM1 OSBPL3 FXYD6P3 P2RY2 RIC3 LRRC49 CSF1 SOD3 CABP7 XKR8
FN3K PLEKHG4 OGG1 CALU RAB38 DUSP15 ZP3 GDF3 SOX13 MFRP JCHAIN CD226 SIGLEC1 DMBT1 MSTN FZD6 PPP1R14D SLC5A9 SEMA3E PLIN4 WRN AMHR2 GPX4 FBLN7 AGTR2
CFAP206 ADGRA2 GABBR1 GPR160 PKP1 CTSA ARHGEF4 KCNK12 CAPS2 C8G MFAP2 IL17RC TUBA1A DNTT PIEZO1 FXYD6 NREP IFI27 IGLL1 SH2D1B HEY2 PYROXD1 IFI27L2 MECR S100A16
PITPNM1 MSANTD3-TMEFF1 RHOBTB3 MSMP BCKDHA SAMD14 NPR2 SLC3A1 NPBWR1 KANK4 FTCD GPR15 SLC25A44 SLC5A6 PTGDS ZPBP2 MICOS10-NBL1 STIP1 LDLRAD3 TTC8 MZB1 CLCN1 HRH3 TRA CYSRT1
PLD5 PPEF1 NIBAN2 PLPPR3 ELL2 KANK1 KRT9 LHFPL6 FMNL3 HLA-DMA SIGLEC24P PROCR GGCX TPPP STBD1 CCDC92 PHKA2 CSF1R LPAR2 HTR1F PHLDB1 SMAD9 CD300LG MICALL2 SLC52A3
SWSAP1 MCM9 SSC4D NTS MICB SMPD1 OPRM1 SLC2A5 GRIN3A TSHB FSIP1 SH2B2 PORCN SLC43A3 PNPLA1 RNASEK KCNC2 SIGLECL1 CPQ RETSAT CYP2D6 RBPMS MMP27 HAVCR1 GALNT16
FAM20A SLC4A5 PPP2R2B RNF207 METTL8 TOR3A NDUFA6 LMO7 FZD2 PCBP4 TMEM200C LOXL3 B3GNT4 FANCE KCNQ1 NQO1 IGLL5 ACSBG1 P3H4 ANKRD9 LRRN1 ADAMTS3 NES CADM3 NANS
OGDHL TMC3 NPAS3 FCGBP CEBPA RPS6KB2 TTC24 TCERG1L CLMP MYBPH TFE3 IER5L CDH1 TNS4 INPPL1 RDH16 CHPF CAD GPNMB COL18A1 FAM131B SHROOM4 ST6GAL2 TLCD1 RARG
JDP2 KRT10 CHMP4C UNC13C HECW1 PPOX CRYGN SYTL2 SERF2 TWNK NTHL1 CD79B CS AEBP1 SMDT1 SLC4A11 NEK3 CERCAM FREM1 NR2E1 C1QTNF5 ABHD8 CDK2 LYZ PDLIM1
SPOCK3 SRC CNTFR SLC35F2 CD74 VLDLR TMEFF1 SEPTIN4 EPHX4 CDKL5 ITGB5 TBC1D10A ADRA2B GP1BA MDGA1 TMEM121B TMEM72 LMF2 BHLHE23 LXN GPR85 ME1 RPRML UNC79 ZNF692
ORM2 ISOC2 SGCE ANGPT4 GCNT2 ARRDC2 BBS1 EPN3 SULT1E1 DSE TRIL ST3GAL4 FJX1 AGPAT1 AGAP3 LRG1 P2RY6 TLR4 KIF26A TESK1 MANSC1 KRT14 SGO2 CDKL1 COCH
USP43 ZNF710 L3HYPDH LRRCC1 APOA1 RHOB HYAL2 OLFM2 CYP2D7 FST KLF2 XCR1 CALCA TCN2 ENKUR SPATA17 PIGBOS1 CPXM2 SYT6 ACVRL1 TIMP2 GATA3 DNER ACY1 FKBP10
PDE1A FBXO4 CCNJL EFCC1 NKX6-1 FAM169A CTSE ST6GALNAC3 SLC6A8 CTDNEP1 GIMD1 ELFN2 SYCP2 CRABP2 INKA2 SYTL4 OLFML2B IL17RD PRMT8 CACHD1 BTBD19 SLC38A4 CPNE9 CDC42EP1 STYXL1
SSTR3 SFN CFAP58 ENG STK32C AMPH CDH20 SLC25A11 HTR7 EPHA10 KIFC1 C1QL2 UBTD1 CCDC177 G6PD NPM3 BEND2 PKP3 ERBB4 CDKN1A SHISA2 GALNT3 COLQ C1QA KLB
KIRREL1 NAV1 RGL1 PLPP2 MATN4 ZMYND10 CLGN CCR2 DEF8 MB THY1 SSX2IP C1QTNF1 RCC1 SYCP3 NBEAL1 PFKFB4 XKRX MPP7 RAB39B PCOLCE GLTP CCPG1 SCARF2 KLHDC8A

Set: PMC6754502-41598 2019 50051 MOESM3 ESM.xlsx-Br To Fay Thermoneutral LPS-Gene Symbol IRF6
Study: PMC6754502
